Organism: Homo sapiens
Source: Harmonizome dataset Pathway Commons Protein-Protein Interactions
Set type: interacting protein
Association: protein-protein associations from low-throughput or high-throughput protein-protein interaction data
Measurement: association by data aggregation

Genes (19):
- HNF4A (hepatocyte nuclear factor 4 alpha)
- BBS2 (Bardet-Biedl syndrome 2)
- APC (APC regulator of Wnt signaling pathway)
- AXIN1 (axin 1)
- RBFOX2 (RNA binding fox-1 homolog 2)
- TRIM32 (tripartite motif containing 32)
- PML (PML nuclear body scaffold)
- CPSF1 (cleavage and polyadenylation specific factor 1)
- BBS1 (Bardet-Biedl syndrome 1)
- SPECC1L (sperm antigen with calponin homology and coiled-coil domains 1 like)
- CCND1 (cyclin D1)
- CTNNB1 (catenin beta 1)
- GPSM2 (G protein signaling modulator 2)
- UBC (ubiquitin C)
- CDH1 (cadherin 1)
- WNK1 (WNK lysine deficient protein kinase 1)
- TUBB (tubulin beta class I)
- U2AF2 (U2 small nuclear RNA auxiliary factor 2)
- XAB2 (XPA binding protein 2)

Set: GLIS2
GLIS family zinc finger 2. This gene is a member of the GLI-similar zinc finger protein family and encodes a nuclear transcription factor with five C2H2-type zinc finger domains. The protein encoded by this gene is widely expressed at low levels in the neural tube and peripheral nervous system and likely promotes neuronal differentiation. It is abundantly expressed in the kidney and may have a role in the regulation of kidney morphogenesis. p120 regulates the expression level of this protein and induces the cleavage of this protein's C-terminal zinc finger domain. This protein also promotes the nuclear translocation of p120. Mutations in this gene cause nephronophthisis (NPHP), an autosomal recessive kidney disease characterized by tubular basement membrane disruption, interstitial lymphohistiocytic cell infiltration, and development of cysts at the corticomedullary border of the kidneys.[provided by RefSeq, Jan 2010] (NCBI Entrez Gene Database, 84662)
Link: http://www.ncbi.nlm.nih.gov/gene/84662
